# removal of superoxide radicals

Organism: Candida parapsilosis CDC317
Source: Gene Ontology annotations
Aspect: biological process
Evidence codes: IEA electronic annotation

Any process, acting at the cellular level, involved in removing superoxide radicals (O2-) from a cell or organism, e.g. by conversion to dioxygen (O2) and hydrogen peroxide (H2O2).

Genes annotated directly (3):
- TRR1 (thioredoxin-disulfide reductase): acts upstream of or within, IEA
- SOD2 (superoxide dismutase): acts upstream of or within, IEA
- CCS1 (copper chaperone): acts upstream of or within, IEA

Identifier: GO:0019430
Synonyms: cellular detoxification of superoxide radicals; removal of O2-; removal of oxygen free radicals
Parent terms: is a superoxide metabolic process; is a cellular oxidant detoxification; part of cellular response to superoxide
